# SW1417-large intestine

Organism: Homo sapiens
Source: Enrichr library Achilles fitness
Set type: genes whose shRNA knockdown changes the fitness of a cancer cell line more than in other lines
Resource: http://www.broadinstitute.org/achilles

Fitness increased (161):
AANAT, AASDHPPT, ADAM12, ADCYAP1R1, ADD1, ADPRHL1, AKNA, ANAPC2, APAF1, APOO, ARHGEF25, ATP12A, ATP1A3, ATP2C1, ATP5MC3, ATP6V1C2, BLOC1S5-TXNDC5, BOK, BRIP1, C5, CAD, CDH20, CDH3, CDH7, CDS1,
CPPED1, CPT1B, CTNNBL1, CTR9, CYP51A1, DDX3X, DEFB4A, DEFB4B, DGCR2, DGKA, DGKH, DNAH5, DUX1, DUX4, DUX4L2, DUX4L3, DUX4L5, DUX4L6, DUX4L8, DUX4L9, DUX5, EFCAB3, EFEMP1, EIF4A1, EIF4G1,
EIF6, EXOSC4, FER, FOXB1, FOXM1, GFUS, GPR143, GTF2A1L, GTF2IRD1, HCFC2, HNF4G, HTR2B, IFNL2, IFNL3, IMPG2, INHBA, INKA2, IRF8, ITGB3BP, KAT2B, KCNK10, KRT1, KRTAP10-5, KRTAP5-2, LAMA2,
LENG8, LGR6, LOC652119, LSM3, LSM7, MAP3K8, MDK, MMP13, MMP28, MTM1, MTMR1, NAPA, NCBP2, NFATC3, NUP58, OGFR, OR7C2, OR7G2, OTUB2, OXCT1, PAQR3, PARP10, PARP16, PCDH15, PCSK9,
PGRMC2, PHOX2A, PITPNM1, PLA2G6, PLXNA3, POLDIP3, POLR1B, POU4F3, PPM1D, PRCP, PTGR2, PXK, RASGRP2, RASSF2, RGL4, RPS25, RPS29, RPS6KB1, SCARA3, SETBP1, SIX6, SLC10A6, SLC16A5, SLC25A4, SLC7A2,
SLITRK4, SMARCB1, SMC1A, SMPD1, SNHG29, SNRPA1, SNRPB2, SPATA8, SRPRA, ST7, STAT6, STK17A, STX19, TCN2, TCOF1, TFPI, TIPE2, TMEFF2, TNIP1, TOM1, TPK1, TRAIP, TREML2, TRPM3, TUBB8,
TXNDC5, UBE2M, UBE2MP1, ZBTB3, ZCCHC9, ZKSCAN4, ZMYM1, ZNF154, ZNF222, ZNF227, ZNF521

Fitness decreased (96):
PDE4DIP TSC22D2 ELP3 SF3A3 FUS LYAR GNPAT TEAD1 PDE1A UBE3B H2AC17 OAT PPIE SLC12A5 KCTD8 CYP2A6 PSMD2 SNW1 GPRC5C APLP1 SLC25A13 E2F3 PPP1R16A ADIPOR1 HNRNPU
WNK1 MED30 BMPR1A ADSL RAC1 CHRD ZNF174 RRAGC SLCO1B7 SSTR1 PSIP1 NR1H3 PSMC2 GYS2 DHRS4L2 TPTE EIF4A3 CLEC3B SERHL PSMC1 MAPK1 GFOD1 NR1H2 RFC1 M6PR
TRPM6 TRIM24 MNAT1 GJA4 ALDH3B2 CASP8AP2 GCNT2 KDM3B RPL34 KHSRP NDUFS1 RCOR3 OAZ1 OTX2 GPR75 EIF2B3 ADK ATP6V1B2 CLEC4D CYC1 PSMD12 D2HGDH GUCY2C RBBP6 SP4
CYP4A22 TBX3 SOX9 ITGAV HADHB ENTPD3 SLC4A8 ACO2 HNRNPAB HMOX2 SLC9A5 GATAD2A IGFBP5 PPP2CA BCL2L1 CX3CR1 PAFAH1B1 THADA OR56B1 BRAF ENTPD2
